Organism: Homo sapiens
Source: miEAA, GO Annotations indirect mature

microRNAs (223):
hsa-let-7a-3p, hsa-let-7b-3p, hsa-let-7c-5p, hsa-let-7f-1-3p, hsa-let-7f-2-3p, hsa-let-7g-5p, hsa-miR-1-3p, hsa-miR-106a-3p, hsa-miR-106b-5p, hsa-miR-10a-5p, hsa-miR-10b-5p, hsa-miR-1180-3p, hsa-miR-1185-1-3p, hsa-miR-1185-2-3p, hsa-miR-1228-3p, hsa-miR-122b-3p, hsa-miR-1238-3p, hsa-miR-1244, hsa-miR-1245a, hsa-miR-125a-5p, hsa-miR-1266-3p, hsa-miR-1267, hsa-miR-1271-3p, hsa-miR-1278, hsa-miR-128-3p,
hsa-miR-1283, hsa-miR-1305, hsa-miR-132-3p, hsa-miR-1324, hsa-miR-134-5p, hsa-miR-142-5p, hsa-miR-143-3p, hsa-miR-145-3p, hsa-miR-145-5p, hsa-miR-1468-3p, hsa-miR-146a-5p, hsa-miR-148a-3p, hsa-miR-155-5p, hsa-miR-15a-5p, hsa-miR-15b-5p, hsa-miR-16-5p, hsa-miR-17-5p, hsa-miR-181a-5p, hsa-miR-186-5p, hsa-miR-188-5p, hsa-miR-18a-3p, hsa-miR-18a-5p, hsa-miR-18b-5p, hsa-miR-192-3p, hsa-miR-193b-3p,
hsa-miR-195-5p, hsa-miR-196a-3p, hsa-miR-199a-5p, hsa-miR-19a-3p, hsa-miR-19b-3p, hsa-miR-200a-3p, hsa-miR-200b-3p, hsa-miR-200c-3p, hsa-miR-203a-3p, hsa-miR-204-5p, hsa-miR-205-5p, hsa-miR-206, hsa-miR-20a-5p, hsa-miR-20b-5p, hsa-miR-21-3p, hsa-miR-21-5p, hsa-miR-211-5p, hsa-miR-2115-3p, hsa-miR-212-3p, hsa-miR-216b-5p, hsa-miR-222-3p, hsa-miR-2276-5p, hsa-miR-23a-3p, hsa-miR-23b-5p, hsa-miR-26a-5p,
hsa-miR-26b-5p, hsa-miR-27a-3p, hsa-miR-27b-3p, hsa-miR-28-5p, hsa-miR-29b-1-5p, hsa-miR-300, hsa-miR-30a-5p, hsa-miR-30b-5p, hsa-miR-30c-5p, hsa-miR-30d-5p, hsa-miR-3117-3p, hsa-miR-3118, hsa-miR-3124-3p, hsa-miR-3139, hsa-miR-3151-3p, hsa-miR-3160-3p, hsa-miR-3164, hsa-miR-3173-5p, hsa-miR-3190-5p, hsa-miR-32-5p, hsa-miR-323a-3p, hsa-miR-324-5p, hsa-miR-325, hsa-miR-329-3p, hsa-miR-330-3p,
hsa-miR-335-5p, hsa-miR-339-5p, hsa-miR-34a-5p, hsa-miR-3529-3p, hsa-miR-361-3p, hsa-miR-361-5p, hsa-miR-3613-3p, hsa-miR-3616-5p, hsa-miR-362-3p, hsa-miR-370-3p, hsa-miR-371a-5p, hsa-miR-372-5p, hsa-miR-374a-3p, hsa-miR-381-3p, hsa-miR-3923, hsa-miR-3926, hsa-miR-424-5p, hsa-miR-425-5p, hsa-miR-4287, hsa-miR-4290, hsa-miR-4421, hsa-miR-4433a-3p, hsa-miR-4469, hsa-miR-4477a, hsa-miR-4501,
hsa-miR-4502, hsa-miR-455-5p, hsa-miR-4666a-3p, hsa-miR-4684-5p, hsa-miR-4685-3p, hsa-miR-4691-5p, hsa-miR-4713-5p, hsa-miR-4757-5p, hsa-miR-4763-5p, hsa-miR-4768-3p, hsa-miR-4768-5p, hsa-miR-4769-3p, hsa-miR-4789-5p, hsa-miR-4795-5p, hsa-miR-484, hsa-miR-486-5p, hsa-miR-491-5p, hsa-miR-495-5p, hsa-miR-497-5p, hsa-miR-499b-5p, hsa-miR-503-3p, hsa-miR-503-5p, hsa-miR-505-3p, hsa-miR-5089-3p, hsa-miR-518a-5p,
hsa-miR-519d-3p, hsa-miR-520h, hsa-miR-526b-5p, hsa-miR-527, hsa-miR-544b, hsa-miR-548aj-5p, hsa-miR-548av-3p, hsa-miR-548aw, hsa-miR-548f-5p, hsa-miR-548g-3p, hsa-miR-548g-5p, hsa-miR-548s, hsa-miR-548x-5p, hsa-miR-550a-3-5p, hsa-miR-550a-5p, hsa-miR-5680, hsa-miR-5692a, hsa-miR-5699-3p, hsa-miR-5702, hsa-miR-573, hsa-miR-578, hsa-miR-590-5p, hsa-miR-593-3p, hsa-miR-6072, hsa-miR-624-3p,
hsa-miR-629-5p, hsa-miR-633, hsa-miR-640, hsa-miR-642a-5p, hsa-miR-6501-5p, hsa-miR-6505-3p, hsa-miR-652-3p, hsa-miR-670-3p, hsa-miR-6732-3p, hsa-miR-6744-3p, hsa-miR-6749-3p, hsa-miR-675-3p, hsa-miR-6779-3p, hsa-miR-6792-3p, hsa-miR-6799-3p, hsa-miR-6802-3p, hsa-miR-6817-5p, hsa-miR-6818-3p, hsa-miR-6820-3p, hsa-miR-6832-3p, hsa-miR-6833-3p, hsa-miR-6845-3p, hsa-miR-6849-3p, hsa-miR-6864-3p, hsa-miR-6867-3p,
hsa-miR-6873-3p, hsa-miR-6891-3p, hsa-miR-6892-3p, hsa-miR-6893-3p, hsa-miR-6894-3p, hsa-miR-6895-3p, hsa-miR-708-5p, hsa-miR-7108-3p, hsa-miR-7113-3p, hsa-miR-7152-5p, hsa-miR-7162-3p, hsa-miR-744-5p, hsa-miR-8066, hsa-miR-8079, hsa-miR-8485, hsa-miR-92a-3p, hsa-miR-92b-3p, hsa-miR-93-3p, hsa-miR-93-5p, hsa-miR-937-5p, hsa-miR-942-5p, hsa-miR-944, hsa-miR-98-3p

microRNA set: co-SMAD binding (GO:0070410)
